Compound: WAY-332065
Species: Homo sapiens
Database: Probes & Drugs

Targets (4):
- AMPC: biochemical pActivity 4.0
- MAPT (microtubule associated protein tau): biochemical pActivity 4.4
- TGR: biochemical pActivity 4.65
- TSHR (thyroid stimulating hormone receptor): biochemical pActivity 5.3
